Organism: Homo sapiens
Source: Enrichr library BioPlex 2017
Set type: proteins that physically interact with the named protein or belong to its complex
Resource: http://bioplex.hms.harvard.edu/

Genes (29):
ACP2 B4GALT1 B4GALT5 BDH1 CAPNS1 CD276 CDYL CPD DAG1 GK GLS GUF1 HSPA12A HSPA13 INTS5 LNPEP LOC100510688 MTX3 NEK7 NEO1 NRP1 PLXNA2 PTPRS RHEB SFXN5
TM2D3 TNFRSF1A TNFSF9 UFL1

Set: TNF
